# nuclear cyclin-dependent protein kinase holoenzyme complex

Organism: Homo sapiens
Source: Harmonizome dataset COMPARTMENTS Text-mining Protein Localization Evidence Scores
Set type: cellular component
Association: protein-cellular component associations from automated text-mining of biomedical literature
Measurement: association by text-mining

Cyclin-dependent protein kinase (CDK) complex found in the nucleus. (Gene Ontology, GO_0019908)

Genes (20):
CCNH, CDK7, ERCC2, GTF2E1, GTF2H4, MNAT1, GTF2H5, CDK2, KLF9, RARG, CCNC, CDK8, MTA1, JUND, NR5A1, IMMT, HDAC2, CNTLN, RARS1, MCM7
